BL843 (PRKD2)
Homo sapiens, Harmonizome dataset NURSA Protein Complexes

Set type: protein complex
Association: protein-protein complex associations by identification of protein in complex recovered using IP-MS
Measurement: protein complex by immuno-precipitation followed by mass spectrometry

Genes (62):
- PHLDB1 (pleckstrin homology like domain family B member 1)
- TUBB (tubulin beta class I)
- DSP (desmoplakin)
- DCD (dermcidin)
- MIOS (meiosis regulator for oocyte development)
- NUMA1 (nuclear mitotic apparatus protein 1)
- SKIC8 (SKI8 subunit of superkiller complex)
- COBL (cordon-bleu WH2 repeat protein)
- TKT (transketolase)
- PDZD2 (PDZ domain containing 2)
- HSPB1 (heat shock protein family B (small) member 1)
- HSPA5 (heat shock protein family A (Hsp70) member 5)
- KIRREL2 (kirre like nephrin family adhesion molecule 2)
- C2CD3 (C2 domain containing 3 centriole elongation regulator)
- C4B (complement C4B (Chido/Rodgers blood group))
- PRKD1 (protein kinase D1)
- HSP90B1 (heat shock protein 90 beta family member 1)
- TUBA1B (tubulin alpha 1b)
- SPACA7 (sperm acrosome associated 7)
- HSPA1A (heat shock protein family A (Hsp70) member 1A)
- EEF1A1 (eukaryotic translation elongation factor 1 alpha 1)
- PRDX2 (peroxiredoxin 2)
- HSP90AA1 (heat shock protein 90 alpha family class A member 1)
- RPS27A (ribosomal protein S27a)
- HRNR (hornerin)
- HSP90AB1 (heat shock protein 90 alpha family class B member 1)
- FHL3 (four and a half LIM domains 3)
- FASN (fatty acid synthase)
- MYO18B (myosin XVIIIB)
- UGT1A3 (UDP glucuronosyltransferase family 1 member A3)
- RAB33B (RAB33B, member RAS oncogene family)
- TRIM21 (tripartite motif containing 21)
- TRIP13 (thyroid hormone receptor interactor 13)
- RAB1B (RAB1B, member RAS oncogene family)
- PRKD2 (protein kinase D2)
- EPRS1 (glutamyl-prolyl-tRNA synthetase 1)
- VIM (vimentin)
- PCMT1 (protein-L-isoaspartate (D-aspartate) O-methyltransferase)
- ACTC1 (actin alpha cardiac muscle 1)
- TUBA1C (tubulin alpha 1c)
- HSPA6 (heat shock protein family A (Hsp70) member 6)
- UBQLN1 (ubiquilin 1)
- MKI67 (marker of proliferation Ki-67)
- HSPA8 (heat shock protein family A (Hsp70) member 8)
- FLNA (filamin A)
- TUBA3E (tubulin alpha 3e)
- B3GLCT (beta 3-glucosyltransferase)
- TUBB4B (tubulin beta 4B class IVb)
- MAGI3 (membrane associated guanylate kinase, WW and PDZ domain containing 3)
- ACTB (actin beta)
- GAPDH (glyceraldehyde-3-phosphate dehydrogenase)
- HK1 (hexokinase 1)
- EEF1A2 (eukaryotic translation elongation factor 1 alpha 2)
- ISX (intestine specific homeobox)
- DDB1 (damage specific DNA binding protein 1)
- PRKD3 (protein kinase D3)
- TOP2A (DNA topoisomerase II alpha)
- ACTG1 (actin gamma 1)
- DSG1 (desmoglein 1)
- PLEKHM1 (pleckstrin homology and RUN domain containing M1)
- HSPA1B (heat shock protein family A (Hsp70) member 1B)
- TUBB2A (tubulin beta 2A class IIa)
